Organism: Homo sapiens
Source: miEAA, NPInter mature

microRNAs (10):
hsa-miR-33a-3p hsa-miR-6866-3p hsa-miR-125b-5p hsa-miR-125a-3p hsa-miR-33b-3p hsa-miR-4319 hsa-miR-125b-1-3p hsa-miR-224-5p hsa-miR-188-3p hsa-miR-1224-3p

microRNA set: NDUFS3
